GO term: Mre11 complex
Species: Bos taurus
Database: Gene Ontology annotations
Description: Trimeric protein complex that possesses endonuclease activity; involved in meiotic recombination, DNA repair and checkpoint signaling. In Saccharomyces cerevisiae, the complex comprises Mre11p, Rad50p, and Xrs2p; complexes identified in other species generally contain proteins orthologous to the Saccharomyces cerevisiae proteins.
Identifier: GO:0030870
Synonyms: MRN complex; MRX complex; Rad50 complex; RAD50-MRE11-NBN complex; Rad50-Rad32-Nbs1 complex; RMX complex
Parent terms: is a nuclear protein-containing complex
Aspect: cellular component
Evidence codes: IBA biological aspect of ancestor; IEA electronic annotation; ISS sequence or structural similarity

Genes annotated directly (4):
- MRE11 (MRE11 homolog, double strand break repair nuclease): part of, IEA
- MRNIP (MRN complex interacting protein): colocalizes with, IEA; ISS
- NBN (nibrin): part of, IEA; IBA
- RAD50 (RAD50 double strand break repair protein): part of, IEA; IBA
